Organism: Homo sapiens
Source: Enrichr library Tabula Sapiens
Set type: marker genes of a cell type
Resource: https://tabula-sapiens-portal.ds.czbiohub.org/

Genes (100):
- FAU (FAU ubiquitin like and ribosomal protein S30 fusion)
- ITM2B (integral membrane protein 2B)
- MYH11 (myosin heavy chain 11)
- RPS15 (ribosomal protein S15)
- MGP (matrix Gla protein)
- SPARCL1 (SPARC like 1)
- RPS9 (ribosomal protein S9)
- MT2A (metallothionein 2A)
- RPS7 (ribosomal protein S7)
- MT-ND3 (mitochondrially encoded NADH dehydrogenase 3)
- IGFBP7 (insulin like growth factor binding protein 7)
- RPL8 (ribosomal protein L8)
- CALD1 (caldesmon 1)
- CEBPD (CCAAT enhancer binding protein delta)
- RPS18 (ribosomal protein S18)
- RPS19 (ribosomal protein S19)
- RPS27A (ribosomal protein S27a)
- RPS23 (ribosomal protein S23)
- MT-CYB (mitochondrially encoded cytochrome b)
- C11orf96 (chromosome 11 open reading frame 96)
- RPL3 (ribosomal protein L3)
- APOE (apolipoprotein E)
- TMSB10 (thymosin beta 10)
- RPS4X (ribosomal protein S4 X-linked)
- JUND (JunD proto-oncogene, AP-1 transcription factor subunit)
- RPS3 (ribosomal protein S3)
- EEF1A1 (eukaryotic translation elongation factor 1 alpha 1)
- TAGLN (transgelin)
- RPL28 (ribosomal protein L28)
- RPL7A (ribosomal protein L7a)
- RPS8 (ribosomal protein S8)
- RPS24 (ribosomal protein S24)
- FTL (ferritin light chain)
- RPL12 (ribosomal protein L12)
- MT-ND1 (mitochondrially encoded NADH dehydrogenase 1)
- RPL32 (ribosomal protein L32)
- TPT1 (tumor protein, translationally-controlled 1)
- JUN (Jun proto-oncogene, AP-1 transcription factor subunit)
- H3-3B (H3.3 histone B)
- RPS3A (ribosomal protein S3A)
- RPS13 (ribosomal protein S13)
- EIF1 (eukaryotic translation initiation factor 1)
- ACTA2 (actin alpha 2, smooth muscle)
- ACTG1 (actin gamma 1)
- MT-CO1 (mitochondrially encoded cytochrome c oxidase I)
- MT-CO2 (mitochondrially encoded cytochrome c oxidase II)
- B2M (beta-2-microglobulin)
- RPL18 (ribosomal protein L18)
- RPL34 (ribosomal protein L34)
- CD63 (CD63 molecule)
- RPL11 (ribosomal protein L11)
- EGR1 (early growth response 1)
- RPL18A (ribosomal protein L18a)
- CAV1 (caveolin 1)
- MT-ND2 (mitochondrially encoded NADH dehydrogenase 2)
- MYL6 (myosin light chain 6)
- TPM2 (tropomyosin 2)
- LGALS1 (galectin 1)
- CALM2 (calmodulin 2)
- FOS (Fos proto-oncogene, AP-1 transcription factor subunit)
- RPS28 (ribosomal protein S28)
- TMSB4X (thymosin beta 4 X-linked)
- RPL37A (ribosomal protein L37a)
- RPL5 (ribosomal protein L5)
- FLNA (filamin A)
- PPP1R14A (protein phosphatase 1 regulatory inhibitor subunit 14A)
- RPL29 (ribosomal protein L29)
- RPS16 (ribosomal protein S16)
- TIMP3 (TIMP metallopeptidase inhibitor 3)
- MYL9 (myosin light chain 9)
- RPS2 (ribosomal protein S2)
- TIMP1 (TIMP metallopeptidase inhibitor 1)
- VIM (vimentin)
- MT-ND4 (mitochondrially encoded NADH dehydrogenase 4)
- RPLP1 (ribosomal protein lateral stalk subunit P1)
- SELENOM (selenoprotein M)
- RPS14 (ribosomal protein S14)
- RPL15 (ribosomal protein L15)
- MT-ATP6 (mitochondrially encoded ATP synthase 6)
- MT-CO3 (mitochondrially encoded cytochrome c oxidase III)
- RPL19 (ribosomal protein L19)
- TPM1 (tropomyosin 1)
- RPS6 (ribosomal protein S6)
- RPL13A (ribosomal protein L13a)
- RPL30 (ribosomal protein L30)
- TXNIP (thioredoxin interacting protein)
- RPS27 (ribosomal protein S27)
- ADIRF (adipogenesis regulatory factor)
- RPL14 (ribosomal protein L14)
- DSTN (destrin, actin depolymerizing factor)
- PTMA (prothymosin alpha)
- RPL21 (ribosomal protein L21)
- RPL41 (ribosomal protein L41)
- CCN5 (cellular communication network factor 5)
- FTH1 (ferritin heavy chain 1)
- RPL9 (ribosomal protein L9)
- COXFA4 (cytochrome c oxidase associated subunit FA4)
- RPL35A (ribosomal protein L35a)
- RPL10A (ribosomal protein L10a)
- S100A6 (S100 calcium binding protein A6)

Gene list: Lung-bronchial Smooth Muscle Cell
